GO term: gastric emptying
Species: Rattus norvegicus
Database: Gene Ontology annotations
Description: The process in which the liquid and liquid-suspended solid contents of the stomach exit through the pylorus into the duodenum.
Identifier: GO:0035483
Parent terms: is a gastric motility
Aspect: biological process
Evidence codes: IEA electronic annotation; ISO sequence orthology

Genes annotated directly (3):
- Gpr39 (G protein-coupled receptor 39): acts upstream of or within, ISO
- Nppc (natriuretic peptide C): involved in, IEA; ISO
- Npr2 (natriuretic peptide receptor 2): involved in, ISO
